# small adenohypophysis

Organism: Mus musculus
Source: Mouse Genome Informatics, Mammalian Phenotype annotations of single-gene genotypes

reduced size of the anterior part of the pituitary that secretes a variety of hormones

Genes whose perturbation gives this phenotype (12):
- B4galt1 (UDP-Gal:betaGlcNAc beta 1,4- galactosyltransferase, polypeptide 1): B4galt1<tm1Shur>/B4galt1<tm1Shur> PMID:9013935
- Serp1 (stress-associated endoplasmic reticulum protein 1): Serp1<tm1Hori>/Serp1<tm1Hori> PMID:16705175
- Lhx4 (LIM homeobox protein 4): Lhx4<tm1Ssp>/Lhx4<tm1Ssp> PMID:12183375
- Hmx3 (H6 homeobox 3): Hmx3/Hmx2<tm3Tlu>/Hmx3/Hmx2<tm3Tlu> PMID:15363417
- Sox2 (SRY (sex determining region Y)-box 2): Sox2<tm1Rlb>/Sox2<+> PMID:16932809
- Gsx1 (GS homeobox 1): Gsx1<tm1Ssp>/Gsx1<tm1Ssp> PMID:8631293
- Hmx2 (H6 homeobox 2): Hmx3/Hmx2<tm3Tlu>/Hmx3/Hmx2<tm3Tlu> PMID:15363417
- Gh (growth hormone): Gh<Sma1>/Gh<Sma1> PMID:14726450; Gh<Sma1>/Gh<+> PMID:14726450
- Hesx1 (homeobox gene expressed in ES cells): Hesx1<tm1Icar>/Hesx1<tm1Icar> PMID:9620767
- Prop1 (paired like homeodomain factor 1): Prop1<df>/Prop1<df> PMID:14173795
- Six1 (sine oculis-related homeobox 1): Six1<tm1Rsd>/Six1<tm1Rsd> PMID:14628042
- Scg5 (secretogranin V): Scg5<tm1Led>/Scg5<tm1Led> PMID:12021197

Further genes annotated to more specific terms (7):
Cdk4, Egr1, Lhx3, Npc1, Pitx2, Pou1f1, Slc6a3

Identifier: MP:0008321
Synonyms: decreased adenohypophysis size; small adenophysis; small anterior pituitary lobe
Parent terms: is a abnormal adenohypophysis morphology
Child terms with annotated genes: adenohypophysis hypoplasia (8)
